no pharynx
Caenorhabditis elegans, WormBase phenotype annotations

Embryos fail to generate cells that exhibit pharyngeal specification.

Identifier: WBPhenotype:0001646
Parent terms: is a pharyngeal development variant; is a organ phenotype
Child terms with annotated genes: no anterior pharynx (5); no posterior pharynx (3)

Genes whose perturbation gives this phenotype (19):
- mom-2 (Protein mom-2): (RNAi) WBPaper00004636; (RNAi) WBPaper00004995
- pop-1 (Protein pop-1): (allele) WBPaper00002330
- spn-4 (RRM domain-containing protein): (RNAi) WBPaper00004995
- ssl-1 (Helicase ssl-1): (RNAi) WBPaper00028549
- wrm-1 (Armadillo repeat-containing protein wrm-1): (RNAi) WBPaper00004636
- Y111B2A.35 (ncRNA): (RNAi) WBPaper00028549
- htz-1 (Histone H2A.V): (RNAi) WBPaper00028549
- mys-1 (Histone acetyltransferase Tip60 homolog): (RNAi) WBPaper00028549
- pha-4 (Defective pharyngeal development protein 4): (allele) WB:WBVar00241132; (RNAi) WBPaper00029058
- Y111B2A.36 (ncRNA): (RNAi) WBPaper00028549
- hut-1 (UAA transporter): (RNAi) WBPaper00028549
- lit-1 (Serine/threonine kinase NLK): (RNAi) WBPaper00004636
- skn-1 (BZIP domain-containing protein;Protein skinhead-1): (allele) WBPaper00001521; (RNAi) WBPaper00005930
- pie-1 (Pharynx and intestine in excess protein 1): (RNAi) WBPaper00004636; (RNAi) WBPaper00004995
- mex-1 (C3H1-type domain-containing protein): (RNAi) WBPaper00004636
- pal-1 (Homeobox protein pal-1): (RNAi) WBPaper00004995
- med-2 (GATA-type domain-containing protein): (RNAi) WBPaper00004636
- med-1 (GATA-type domain-containing protein): (RNAi) WBPaper00004636
- glp-1 (glp-1/Notch intracellular domain): (allele) WBPaper00001008; (RNAi) WBPaper00004636

Further genes annotated to more specific terms (4):
aph-1, sel-8, pen-2, aph-2
